Organism: Homo sapiens
Source: ChEA3 tissue library, all tissues
Content: genes co-expressed with the factor in samples of this tissue

Co-expressed genes (300):
BMI1, URAD, TRAV22, MRPS30, POP1, NFE2L3P1, DDX3X, PODXL, RECQL4, CHRFAM7A, POU5F1, NUFIP2, NRIP1, RP11-642E20.3, TRA2B, PRKD3, KRT8P29, FSCN2, FZR1, SEPHS1, ACP4, NAP1L1, PHC1, MAP3K12, G3BP1,
TIGD5, TRIM71, MCCD1, GGCX, LIN28A, EPHA1, WDFY1, IGF2BP3, MSLNL, RNF225, AC003080.4, DNASE1L2, WFIKKN1, LRRK1, RTEL1-TNFRSF6B, SLC16A1, OR6L2P, DNMT3B, VRTN, ZSCAN10, DPPA4, ZNF79, RCC2, C13orf42, LENEP,
CTB-60B18.10, CSNK1D, FERMT1, ZNF446, P2RY11, SLC7A3, HNRNPA1P16, CLDN6, MDN1, SPSB2, USP44, RABL6, SPRY4, ZFP42, AC004980.7, GPR179, CIMAP1A, HMGA1, HHLA1, L1TD1, CYP2S1, TFCP2, TAS1R3, XPO1, RCE1,
IPO7, ANAPC1, EME2, SLFNL1, LARGE2, CNOT1, SNX5, NUP205, ALG6, ADAM10, HEATR5A, HSPD1, RP11-69M1.4, PPP1CC, E4F1, PEX39, ABHD12B, HSD17B1P1, FZD7, NPM1P11, EIF3B, CASP8AP2, POLR3G, HOXB3, MEX3C,
ZBTB12, CTSO, JARID2, IL33R, SERBP1, DSG2, CGB7, FOXM1, B3GALT4, TERF1, AMD1, UBE2E1, RRAS2, LMNB2, BTBD18, FOXD4L4, ZNF276, ETF1, LRPPRC, XRCC5, KAZALD1, CAD, KPNB1, WWC2, ST3GAL2,
NTN3, F11R, DMPK, DNAAF8, GGA3, NPM1, HNRNPU, PCDH1, ZNF239, CTU2, MSH2, RFWD3, PMAIP1, GPC4, TSR1, XPO5, VCL, AJM1, STT3B, SLC38A2, NANOG, CSE1L, SACK1D, EIF2AK4, TGIF1,
TENT5B, RXFP4, JMJD8, FAM3C, SLC30A1, ZNF121, HEXIM1, IDSP1, ARHGAP11A, SPINDOC, NLN, ZNF324, KDM3A, TLCD1, ICMT, PANK2, MSH4, ARHGDIA, ASCC3, SMG1, HEATR1, NUP153, PAWR, CNMD, PSME4,
CSRNP2, IPO5, DNMBP, NCAPG2, MFSD12, UGP2, ZDHHC20, RAB26, USO1, TICRR, RP11-20I20.1, PLEKHG6, SP3, USP1, TRIM28, ANLN, DIS3, TMEM120B, GPR176, AHCTF1, SLC1A5, PHC1P1, IL17C, PAICS, CD2AP,
BEST1, ESRP1, ZKSCAN5, UTP20, DDX21, ZNF207, UBR5, ZNF646, FLNB, CD24, LMNB1, RNF224, LRRC24, HNRNPF, MLEC, SEMA6A, QSER1, HAS3, SMC4, AASS, TNPO1, CDC6, BUB1B, KLHDC7A, GTF3C4,
CDT1, F2RL1, ZNF814, VMP1, SLC2A3P4, ANOS1, RBM12, TRIM41, HTR7, DESI2, CRISPLD1, CIMAP1B, PRKCI, CDC25A, TEAD4, PLA2G3, NDC1, FREY1, TMPO, PALM2AKAP2, KCMF1, PLCB3, TMEM184A, CCT4, RBPMS2,
NANOGP8, NACC1, NAA50, TMC5, SMIM15, DHX15, EMG1, LRFN4, CICP16, WDHD1, ICE1, PAQR4, UGGT1, PRKDC, IFFO1, PRPF40A, BAIAP2L1, EIF4A1, CCT6A, NLGN4X, TMEM123, ECT2, CRIPTO, SYNCRIP, LRRN1,
MYO19, RANBP2, CBL, FRAS1, SIRT1, NQO2, SLC35B2, MCM3, JADE1, G3BP2, HASPIN, SMC1A, IL24, HSP90AB1, TARS1, GLDC, SWAP70, TEX2, ZNF281, CREBZF, ABCE1, EPHA2, SEPTIN10, RAB11FIP3, APELA

Transcription factor: NFE2L3 (NFE2 like bZIP transcription factor 3)
